Organism: Homo sapiens
Source: ChEA3 tissue library, hematopoietic
Content: genes co-expressed with the factor in samples of this tissue

Co-expressed genes (300):
BRCC3P1, ODAD2P1, RP11-113D19.9, RP11-424M22.1, AC092570.4, ZFP2, PPP1R12B, RP11-122C5.2, RP1-232L24.2, ZNF570, CTD-2410N18.5, SCLY, IL15RA, KCNMB3P1, TRAV22, RP11-697N18.2, UBL7, WDR47, AC069063.1, RP11-21G15.1, CTD-2278I10.6, RP11-478H16.1, CLCA4, CTD-2008P7.6, SLFN13,
SNX18P13, CTC-512J14.5, RP11-719L21.1, IGHV3OR16-11, OGN, RAG2, SNRPGP11, RP3-468B3.4, RSL24D1P11, RP11-566F5.2, CYP2J2, ZNF268, RP3-354N19.3, RP11-130N24.2, DHX29, RP4-559A3.7, CTD-2522E6.4, SGF29, WDSUB1, RP11-173G21.1, CBX3P1, HMGB1, CPNE1, RP13-228J13.5, RP11-361M10.4,
PIN4P1, DUTP2, RP1-89D4.1, CCNB3, FAM111B, KATNBL1P3, FAM111A, PRR13P3, AC069063.2, RP11-949J7.8, RP11-791G16.4, SCAND3P1, DEFA11P, HMGN2P19, AC005040.3, RP11-158D2.1, AC000041.10, RP11-69M1.3, WDR45, DCK, CTD-2021A8.2, TSPYL4, PTPRD, NEK6, EDA2R,
MTMR1, RP11-1166P10.8, C3orf52, ZKSCAN7P1, UBE4A, SETX, TVP23BP1, APOBEC3H, CYP4A11, RP11-31H5.1, MEMO1P3, PPP2R2C, VIPAS39, RFPL2, CTC-479C5.11, HMGN2P25, ISG20, EEF1A1P3, GOLGA6L11P, VPS33A, DND1P1, DDIAS, RP4-687K1.2, COL4A4, MOS,
RPL21P43, RSL24D1P3, SRP68, SLC35A1, PSMD9, ZBTB4, PPCDC, IFI44L, C17orf78, ARID5B, KCNJ8, FTH1P3, HMGN4, CCDC146, RP11-700F16.2, ANKRD26, COMMD1, ADAR, DNAJC30, RP11-1084J3.3, KIAA1671, RFX2, EIF4A1P2, TPMTP2, RP11-173E2.1,
RP11-217F16.1, HMGN2P21, RPL19P11, RPS24P6, RP11-1396O13.13, CDH26, RPS4XP9, DNMT3A, RPS10P16, USP41P, OR2Z1, DUOXA2, EPB41L2, HENMT1, OR2AT1P, FTSJ3, SINHCAFP2, AC008132.13, RP11-140L24.3, FPR2, CTD-2560C21.1, CTC-458A3.1, RLN1, FXNP1, PUDPP3,
TXNDC8, SUV39H1, RP11-377K22.2, NPPC, SIGLEC10, VAMP5, RP11-134E15.2, RP11-134G8.2, GOLGA2P2Y, IGHV3OR16-10, PAIP2B, ABCC2, AC007790.4, RP11-481A20.10, TMPRSS11GP, ARL9, MTATP6P13, RAB30, MLX, PES1P2, DEMA1, RP11-274B21.12, TSTD1, LEP, AP1B1P2,
TRBV12-3, CTD-2021A8.3, PMS2P4, PIP5K1B, RP11-87C12.2, RP11-241I20.4, ZNF567, NSD2, FRG1DP, HJURP, KIZ, PPIAP19, API5P2, PSCA, BTF3P14, ASAH2, ATP6V1E1P1, OR1S1, ZNF271P, GUSBP9, SALL1P1, RMI1, AC004066.2, LITAF, KLF17P1,
RP11-368M16.6, WASF1P1, CD37, C19orf48P, RPTN, XCR1, OR4F14P, PRAC2, MED19, PSMB9, RP11-176H8.3, RP5-972B16.2, RP11-244H3.4, RP11-261C10.7, AL365181.1, ANAPC10P1, TNRC6B, SLC41A1, SPATA7, RP11-107P7.6, RP11-586K12.13, CSKMT, ACKR2, OR51T1, PCNAP3,
PRAMEF12, MTCO3P5, C10orf143, BRF1, OR52B4, CUX2P1, LCN6, CCNYL2, ANKRD33B, DYTN, RP4-801G22.3, NAP1L2, RP1-101G11.2, COPB2, FRG1JP, AC012513.4, SP110, ZNF891, H3P6, HCG27, CTD-2503O16.1, AC083899.1, OAS1, PCDH9, LARP7P3,
UXS1, CH17-124M20.1, ACTBP14, PIK3CD, RAB4A, RP11-793H4.1, RP11-454P7.3, RBM43P1, EDNRB, ACTBP2, MTCO3P38, AC002553.4, VN1R79P, UBE2L6, PSME1, RP1-34L19.1, MYG1, KRTAP26-1, IGSF6, WIPI2, WDR20, CTD-2046J7.1, POU2F1, SGPL1, RP11-402P6.2,
GLT8D1, DOLPP1, RPL7AP3, FPR1, PIP5KL1, AC104389.32, CTD-2182N23.1, PRAMEF31P, RP11-386M24.4, CFL1P3, PTCHD3P1, USP42, AC139143.2, IGHV1OR21-1, ABHD10, ZDHHC22, DGAT2L6, COPS6, SIRPB1, MYL12A, CD52, GATB, SMIM26, ZFP82, ARHGAP17

Transcription factor: IRF2 (interferon regulatory factor 2)
